NFYB (nuclear transcription factor Y subunit beta)
Homo sapiens, ChEA3 tissue library, pancreas

Content: genes co-expressed with the factor in samples of this tissue

Co-expressed genes (300):
VRK1, DNAJC8, EED, CLNS1A, ITGB3BP, TAF1A, NIFK, CEP19, NSMCE4A, SLC35G1, PRIM1, CACYBP, MEMO1, GTF2F2, DIMT1, LYAR, SUV39H2, PSMA4, ARPC3, ASF1A, PSMD4, GTF2E1, FAM216A, GPN3, KATNA1,
CIAO2A, SNRNP40, BCCIP, MFAP1, PRPF38A, ETFA, NUFIP1, HENMT1, RPF2, GLMN, ANP32E, TIGAR, RIOK1, RPAP3, SLF1, PDCD10, TTC1, UCHL5, C1QBP, OIP5, PDCL3, GLRX3, MPHOSPH6, NUP37, HMGB1,
LIN9, SMNDC1, PPIH, RPA2, UQCRH, FANCB, KNSTRN, BLOC1S5, ZCCHC9, ATG4C, NEIL3, CEP57L1, PARPBP, TFAM, NUP35, RAN, FANCL, METAP2, TIPIN, POLE2, HYLS1, TIMM8A, LRIF1, MRPS9, RFC4,
EAF2, ZNF485, OXNAD1, PSMA2, RNF34, COMMD2, LRR1, CENPS-CORT, TOMM5, SDHB, RPP40, TRMT10C, MAGOHB, CEP70, TIMM21, FBXO5, DBF4, EIF3M, C1orf52, CDC123, DNAJC9, DAP3, PWP1, CENPW, GLA,
MRPL16, EEF1AKMT2, RBM8A, TXNDC9, SNRPF, MAD2L1, SRP54-AS1, MRPS35, PDHX, ZCCHC17, NEDD1, TBCE, ABRAXAS2, MYCBP, PBDC1, PDSS1, RPP30, DCUN1D5, SNX3, AIRIM, TAF12, C4orf46, SKA3, CYCS, SNRNP25,
HAT1, ATG3, DCUN1D1, PAK1IP1, CUTC, PSMA5, CDK7, ARL13B, UTP18, MRPS15, CENPN, BUB3, PPP2R3C, HSPE1, DERA, DENND10, SIRAL1, PRDX6, SARNP, TXNL4B, HAUS1, CENPH, POLE3, LSM5, ECHDC1,
PRMT3, CKS1B, PPWD1, BRMS1L, MRM2, MRPS22, DEPDC4, C18orf54, GTF3C6, EXOSC1, C10orf88, POC5, MIX23, STMN1, CAPZA1, CHCHD3, PSMC3IP, TRIAP1, ILF2, TSACC, SFR1, SMYD3, C5orf34, MRPL15, GCSH,
UBE2G1, MRPL58, CHCHD4, EBNA1BP2, PSMA1, ACTL6A, DDX59, RAD18, UBE2T, MOB1A, COA6, PTTG1, TBP, STYX, ALKBH2, NHEJ1, EXOSC3, TIMMDC1, DCAF13, BRIX1, NACA, MRPL47, AK6, SLBP, POMP,
MAIP1, ZNF684, CPSF3, METTL18, RPA1, ATF1, SNRPB2, AP3S1, CCNB1, TMLHE, MALSU1, RPS23, AL022067.1, SNRPE, METTL4, CENPK, NUDT1, NUDT5, C9orf40, FKBP3, NAP1L1, ITGB1BP1, DNA2, SKA2, YARS2,
SRSF7, ZWILCH, ZCCHC10, MTERF3, ZNF367, TAF5, SNRPC, PDCD5, PARK7, MRPL18, MYL12A, TPRKB, SNX7, SEPTIN7, TMEM81, DCTPP1, CCDC43, FASTKD3, CCNB2, MAGOH, BTF3, KPNA2, MT1A, ZNF30, VPS26A,
ARV1, NUP54, MIS18A, PNO1, USP1, ZNF215, COQ5, NIP7, CCDC34, COQ3, UMPS, SF3B6, MRPL46, EIF4A3, POLR3C, GIN1, MED6, PDCD2L, TIMCC, NCBP2, RRP15, H2AZ1, PSMG1, GTF3A, CKS2,
CCDC59, HUS1, LYPLAL1, RLIG1, PPIA, RPLP1P6, ZNF670, PINX1, RWDD3, DENR, ATG5, TMA16, COPS3, PCLAF, RMI1, UBE2L3, SAXO6, MND1, SSB, BUD31, LTV1, RP11-564D11.3, EEF1AKMT1, ZC3HC1, RAB32
